Gene list: rotator
Species: Homo sapiens
Database: Harmonizome dataset GeneRIF Biological Term Annotations
Set type: biological term
Association: gene-biological term associations from literature-supported statements describing functions of genes
Measurement: association by literature curation

Genes (7):
- HIF1A (hypoxia inducible factor 1 subunit alpha)
- VEGFA (vascular endothelial growth factor A)
- MMP3 (matrix metallopeptidase 3)
- MMP9 (matrix metallopeptidase 9)
- MMP1 (matrix metallopeptidase 1)
- CXCL12 (C-X-C motif chemokine ligand 12)
- IL1B (interleukin 1 beta)
